# PMC4336237-NIHMS637127-supplement-supp table3.xlsx-TERA Combined Exp KD filtered-NE Gene AR

Organism: Homo sapiens
Source: Enrichr library Rummagene transcription factors
Set type: gene sets mined from supplementary tables of open-access papers
Resource: https://rummagene.com/

Genes (182):
FOXG1, HIF1A, TFAP4, GLI2, NR4A1, NR6A1, TFAP2B, TEAD3, SP1, ESRRA, USF1, HINFP, ELK1, SIX3, ATF4, GABPB1, POU3F3, ZNF219, ATF1, ZBTB16, NFKB2, FOXP1, SOX9, ZBTB33, CREB3,
ETV2, RXRA, IRF2, NR2F6, TP53, E2F3, NFATC1, PAX3, DMRT3, MNT, NRF1, EMX1, ZNF524, TCF7L1, MEIS1, MZF1, NR2F1, SRF, IKZF2, SOX8, PAX6, SP8, CREB1, SMAD4, RFX1,
PEBP1, FOXK1, IRF3, MAFF, ETV5, E4F1, ZNF423, HEY1, SREBF2, GMEB2, MAZ, NFE2L1, SOX4, CTCF, STAT5B, CNOT3, HSF1, MAF, ZBTB7B, XBP1, ETS2, SOX21, EP300, ZNF263, ELF1,
KLF13, CEBPB, MAX, FOXJ2, HES5, IRF9, MSX1, PKNOX2, EGR1, RELA, TCF12, YY1, GTF2IRD1, CEBPD, ZEB1, FOXO4, NFYC, ZNF143, KLF15, PBX1, TCF4, ATF2, NFKB1, DEAF1, MECP2,
VBP1, E2F4, TCF3, REST, ATF5, ZNF652, NHLH1, LEF1, SOX15, TFCP2, HES1, KLF3, ZNF784, RBPJ, TGIF1, BRF1, GZF1, TERF1, CENPB, CREB3L1, CTNNB1, E2F7, TEAD2, FOXJ3, SREBF1,
INSM1, NR2C2, MECOM, JDP2, SF1, CUX1, POU3F1, ZNF282, ELF2, MEF2A, ZNF148, JUN, POU6F2, IRF7, ZNF628, ZIC1, HOMEZ, ARX, HMGA2, RFX4, OTX2, STAT1, PATZ1, CLOCK, ELF3,
THRA, NFYA, ZNF23, ZNF740, DBP, ZNF410, SMAD3, LHX2, TEF, LMO2, E2F1, PLAG1, POU6F1, POU3F2, MYBL2, SNAI2, ZBTB7A, SATB1, ZFP42, STAT3, SOX5, NR1H2, CDC5L, GLI3, FOSL1,
MEIS2, FOXJ1, CTF1, HSF2, TRIM26, RARA, BCL6

Study: PMC4336237
